Organism: Danio rerio
Source: Alliance of Genome Resources disease annotations
Evidence codes: IEA electronic annotation

Associated genes (1):
- gjb8 (gap junction protein beta 8): implicated via orthology, IEA based on GJB6 (Hsa), Gjb6 (Mmu)

Disease: Clouston syndrome
An ectodermal dysplasia that is characterized by abnormalities of the hair, nails, and skin, with the teeth and sweat glands being unaffected and that has material basis in heterozygous mutation in the GJB6 gene, which encodes connexin-30, on chromosome 13q12.
Identifier: DOID:14693
Synonyms: autosomal dominant hidrotic ectodermal dysplasia; Clouston's hidrotic ectodermal dysplasia; Clouston's syndrome; Clouston Hidrotic Ectodermal Dysplasia; ECTD2; ECTODERMAL DYSPLASIA 2, CLOUSTON TYPE
Parent terms: is a autosomal dominant disease; is a ectodermal dysplasia
